# LINC02574

Organism: Homo sapiens
Source: Enrichr library lncHUB lncRNA Co-Expression
Set type: genes whose expression correlates most with the named gene across public RNA-seq samples
Resource: https://amp.pharm.mssm.edu/lnchub/

Genes (100):
ADPRS, ANKRD13C-DT, ANTXRL, BACC1, BANF1, BST2, C1orf122, C1orf50, CACNA1B, CATSPERH, CCDC167, CDKN2A, CMPK2, COPE, CTDNEP1, DHX58, DNAJC8, DPF2, DRAP1, DYNLL1, DYNLT2B, ELOF1, EMC9, ERI3, FAM89B,
FIBP, FLT3LG, FOXD4L1, H2AX, HERC5, HERC6, HPF1, IFI27, IFI27L1, IFI35, IFI44, IFI44L, IFI6, IFIT1, IFIT2, IFIT3, IFIT5, IFITM1, IFITM2, IFITM3, IFNB1, IRF7, IRF9, ISG15, LAGE3,
LENG1, LIN37, LSM10, LY6E, MCUB, MED27, MED31, MX1, MX2, NDUFA3, NUDC, NXPH4, OAS1, OAS2, OASL, OR13F1, PARP10, PARP12, POLA2, POLR2G, POLR2J, PRAF2, PSME2, RFXANK, RNF25,
RSAD2, RTP4, SAC3D1, SARNP, SCNM1, SCYL1, SP110, TCEA2, TFPT, TMEM222, TMEM39B, TRAPPC3, TREX1, TRIM69, TRIR, UBE2J2, UBE2L6, UBE2S, UBL5, USP18, USP41P, XAF1, ZCCHC17, ZFPL1, ZNRD2
